Organism: Rattus norvegicus
Source: miEAA, GO Annotations indirect mature

microRNAs (1):
- rno-miR-17-5p

microRNA set: response to nickel cation (GO:0010045)
